Organism: Schizosaccharomyces pombe
Source: PomBase single-locus phenotype annotations

Genes whose perturbation gives this phenotype (5):
- adf1 (cofilin): adf1-1 (amino_acid_mutation, Not assayed or wild type, microscopy) PMID:16467379
- cdc15 (F-BAR domain protein Cdc15): cdc15-3A (amino_acid_mutation, Not assayed or wild type, microscopy) PMID:33357436
- myo2 (myosin II heavy chain myo2): myo2(myp2-Head) (fusion_or_chimera, Not assayed or wild type, microscopy) PMID:16148042
- naa25 (NatB N-acetyltransferase complex regulatory subunit Naa25): naa25delta (deletion, microscopy) PMID:20807799
- pxl1 (paxillin-like protein Pxl1): pxl1deltaN (partial_amino_acid_deletion, Not assayed or wild type, microscopy) PMID:18256290

Phenotype: abolished protein localization to actomyosin contractile ring, with protein mislocalized to cytoplasm
A cell phenotype observed in the vegetative growth phase of the life cycle in which the localization of a protein to the actomyosin contractile ring is abolished, and the protein is present in the cytoplasm instead.
Identifier: FYPO:0003371
Synonyms: abolished protein localisation to actomyosin contractile ring, with protein mislocalized to cytoplasm; abolished protein localization to actomyosin contractile ring, with protein mislocalized to cytoplasm, during vegetative growth; abolished protein localization to contractile ring, with protein mislocalized to cytoplasm; abolished protein localization to cytokinetic contractile ring, with protein mislocalized to cytoplasm; abolished protein localization to mitotic contractile ring, with protein mislocalized to cytoplasm; protein localization to actomyosin contractile ring abolished, with protein mislocalized to cytoplasm
Parent terms: is a abolished protein localization to actomyosin contractile ring
